Tankyrase-2 (TNKS-2)
Therapeutic Target Database, clinical trial target

Gene: TNKS2
Synonyms: Tankyrase-related protein; Tankyrase-like protein; Tankyrase II; TRF1-interacting ankyrin-related ADP-ribose polymerase 2; TNKL; TANK2; Protein poly-ADP-ribosyltransferase tankyrase-2; Poly [ADP-ribose] polymerase tankyrase-2; Poly [ADP-ribose] polymerase 5B; PARP5B; ARTD6; ADP-ribosyltransferase diphtheria toxin-like 6
Class: Glycosyltransferases
EC number: EC 2.4.2.30
Function: Acts as an activator of the Wnt signaling pathway by mediating poly-ADP-ribosylation of AXIN1 and AXIN2, 2 key components of the beta-catenin destruction complex: poly-ADP-ribosylated target proteins are recognized by RNF146, which mediates their ubiquitination and subsequent degradation. Also mediates poly-ADP-ribosylation of BLZF1 and CASC3, followed by recruitment of RNF146 and subsequent ubiquitination. Mediates poly-ADP-ribosylation of TERF1, thereby contributing to the regulation of telomere length. Stimulates 26S proteasome activity. Poly-ADP-ribosyltransferase involved in various processes such as Wnt signaling pathway, telomere length and vesicle trafficking.

Drugs by highest clinical status
Phase 2: PMID27841036-Compound-37 (inhibitor); Stenoparib
